# LHX3 (LIM homeobox 3)

Organism: Homo sapiens
Source: ChEA3, Enrichr query co-occurrence library
Content: the 300 genes that most often appear with the factor in gene lists submitted for enrichment analysis

Co-occurring genes (293):
BARHL1, SLC6A2, CACNA1A, FOS, INSM1, NRXN2, EGR2, EPHA8, CELSR3, FOXD1, PAX2, HNF4A, BDNF, TRPM2, GFI1, NOTCH1, SYT7, FOXJ1, CDH22, COL2A1, PITX1, LFNG, EFNA2, NR5A1, PTP4A3,
TINAGL1, KCNQ2, PCDH8, FZD9, NEUROD2, CHD6, KCNH4, NR5A2, OSER1, EGR1, PITX2, WNT4, NCOA3, FEV, LHFPL3, LMX1B, IRF8, CDH4, MAFB, LGALSL, NPPC, EVX1, FADS1, HOXA5, EGFL7,
LHX2, PLCH2, BHLHE40, GATA4, PAX6, TNC, HES5, LOXL2, CBLN1, NGEF, FOXA2, CACNA1B, PRDM1, PLPPR3, NR4A2, NFIL3, LHX4, SLC12A5, SOX2, SKOR1, BACH2, CEBPA, HHAT, POU4F3, CACNA1I,
LHX5, CDK5R2, MELTF, ESPN, FOXD3, DNPEP, CABP7, GBX2, HIC1, CASZ1, IRX2, CAMTA1, MSX1, ASIC2, ZMIZ1, PAX3, LHX1, ISL1, LMO1, EBF1, IRF1, NFATC1, DDR2, EN1, ALX4,
LPAR1, NEUROD1, TFAP2A, NHLH1, PAX5, EN2, OTX2, VSIG2, UNCX, GATA3, MECOM, SOX9, SCRT1, MGAT5B, TLX1, KIF21B, CALB1, ECEL1, PAX7, VSX2, FOXQ1, PAX1, CRMP1, HMX1, FOXF2,
SOCS1, HOXA10, GATA2, ANK1, AURKB, ESRRG, SYT13, OLFM1, HHEX, GSX1, S1PR5, CBFA2T3, OLIG3, STMN3, SHOX2, DMRTA2, ONECUT1, FOXA1, GPRIN1, JPH3, DLX3, ARID3A, STAT3, GPSM1, GDAP1L1,
GATA5, UNC5A, VDR, SALL3, STAT1, LHX8, RORC, ATP2B4, POU3F1, NPTX2, NR2F2, POU4F2, SMAD7, SYT2, HIF3A, FOSL1, EEF1A2, AGPAT2, FOXB1, PPP1R1B, CELSR1, HCN2, PROX1, PRRX2, FOXO1,
POU3F2, PXDN, HOXA13, SMPD3, HOXA7, SOX17, PDGFB, BRSK2, NR2F1, PRRX1, NTNG2, HOXA3, DLEC1, SIX3, TFAP2C, LYPD1, MRTFA, HTR6, CXCL10, PRXL2A, FLNC, KIF1A, QSOX2, EYA2, ELFN1,
HLX, JPH2, CAMK2B, NANOS2, ONECUT2, SIX2, HOXA9, DDC, TBX2, PTGER4, CACNA1S, BHLHE23, AJAP1, PRDM16, SOX4, SLC9A3, NFATC2, SMAD3, KCNH2, MNX1, FOXC2, SOX11, NEUROG1, NEFM, TBX1,
LHX6, CYP26B1, PTPRN2, MYOD1, ICAM5, LIF, CDX2, ACTA1, OTP, FGF8, ASIC4, GAD1, HOXA11, KCNC3, ZFP36L1, HOXC13, CACNA1H, KLF4, GALNT9, ACSL6, CRHR1, ZIC2, BMP2, WT1, ITPKA,
DPP6, ACTL6B, HOXA2, PDE4A, ESR1, STAT4, ATF3, CCL2, RBFOX1, PFKFB3, XKR7, LMNA, IGSF21, SRRM4, UCN, CPLX1, ICAM1, AHRR, EGR3, GRM4, POU2F2, TBR1, LTK, TBX3, ZIC1,
C1QTNF1, HOXC4, RUNX1, INA, TWIST2, EDN3, HOXA4, ATOH1, FZR1, MYB, ESRRB, FOXC1, SMIM29, TBXT, HOXD10, OLFML3, CUX2, SOX1
